Organism: Sus scrofa
Source: miEAA, miRBase Seed family mature

microRNAs (1):
ssc-miR-369

microRNA set: AUAAUAC
